# competent

Organism: Homo sapiens
Source: Harmonizome dataset GeneRIF Biological Term Annotations
Set type: biological term
Association: gene-biological term associations from literature-supported statements describing functions of genes
Measurement: association by literature curation

Genes (71):
- ACKR3 (atypical chemokine receptor 3)
- ACVR2A (activin A receptor type 2A)
- AGO3 (argonaute RISC catalytic component 3)
- APEX1 (apurinic/apyrimidinic endodeoxyribonuclease 1)
- APP (amyloid beta precursor protein)
- BAX (BCL2 associated X, apoptosis regulator)
- BBC3 (BCL2 binding component 3)
- BCL2 (BCL2 apoptosis regulator)
- BMP2 (bone morphogenetic protein 2)
- BMPR1A (bone morphogenetic protein receptor type 1A)
- CAD (carbamoyl-phosphate synthetase 2, aspartate transcarbamylase, and dihydroorotase)
- CNN3 (calponin 3)
- COL4A5 (collagen type IV alpha 5 chain)
- COL4A6 (collagen type IV alpha 6 chain)
- COPS5 (COP9 signalosome subunit 5)
- CSF2 (colony stimulating factor 2)
- CSK (C-terminal Src kinase)
- CTNNB1 (catenin beta 1)
- CYBA (cytochrome b-245 alpha chain)
- CYP3A4 (cytochrome P450 family 3 subfamily A member 4)
- DLL4 (delta like canonical Notch ligand 4)
- DUOX2 (dual oxidase 2)
- DUOXA2 (dual oxidase maturation factor 2)
- EPO (erythropoietin)
- ERBB2 (erb-b2 receptor tyrosine kinase 2)
- ERBB3 (erb-b2 receptor tyrosine kinase 3)
- ERO1A (endoplasmic reticulum oxidoreductase 1 alpha)
- ESR2 (estrogen receptor 2)
- EZH2 (enhancer of zeste 2 polycomb repressive complex 2 subunit)
- FOXO1 (forkhead box O1)
- GMNN (geminin DNA replication inhibitor)
- GP6 (glycoprotein VI platelet)
- HSPB1 (heat shock protein family B (small) member 1)
- HSPB7 (heat shock protein family B (small) member 7)
- HTRA2 (HtrA serine peptidase 2)
- IL4R (interleukin 4 receptor)
- ITGAL (integrin subunit alpha L)
- JAK3 (Janus kinase 3)
- KCNA4 (potassium voltage-gated channel subfamily A member 4)
- LMO4 (LIM domain only 4)
- MAML1 (mastermind like transcriptional coactivator 1)
- MAPK1 (mitogen-activated protein kinase 1)
- MPV17L2 (MPV17 mitochondrial inner membrane protein like 2)
- NFU1 (NFU1 iron-sulfur cluster scaffold)
- NOS2 (nitric oxide synthase 2)
- NOX3 (NADPH oxidase 3)
- OGG1 (8-oxoguanine DNA glycosylase)
- P4HB (prolyl 4-hydroxylase subunit beta)
- PAEP (progestagen associated endometrial protein)
- PGK1 (phosphoglycerate kinase 1)
- PGR (progesterone receptor)
- PIK3CG (phosphatidylinositol-4,5-bisphosphate 3-kinase catalytic subunit gamma)
- PRKCA (protein kinase C alpha)
- PSEN1 (presenilin 1)
- RELA (RELA proto-oncogene, NF-kB subunit)
- SERPINE1 (serpin family E member 1)
- SI (sucrase-isomaltase)
- SLBP (stem-loop histone mRNA binding protein)
- SLC6A4 (solute carrier family 6 member 4)
- SLCO2B1 (solute carrier organic anion transporter family member 2B1)
- STAT6 (signal transducer and activator of transcription 6)
- STK11 (serine/threonine kinase 11)
- SUMO1 (small ubiquitin like modifier 1)
- TEK (TEK receptor tyrosine kinase)
- TGFB1 (transforming growth factor beta 1)
- TLR2 (toll like receptor 2)
- TLR4 (toll like receptor 4)
- TSN (translin)
- TSNAX (translin associated factor X)
- TYK2 (tyrosine kinase 2)
- WT1 (WT1 transcription factor)
